# chondroitin sulfate proteoglycan biosynthetic process

Organism: Homo sapiens
Source: Harmonizome dataset GO Biological Process Annotations 2023
Set type: biological process
Association: gene-biological process associations from curated gene annotations
Measurement: association by literature curation

The chemical reactions and pathways resulting in the formation of chondroitin sulfate proteoglycan, any glycoprotein whose glycosaminoglycan units are chondroitin sulfate. Chondroitin sulfates are a group of 10-60 kDa glycosaminoglycans, widely distributed in cartilage and other mammalian connective tissues; the repeat units consist of beta-(1,4)-linked D-glucuronyl beta-(1,3)-N-acetyl-D-galactosamine sulfate. (Gene Ontology, GO_0050650)

Genes (20):
- B3GAT1 (beta-1,3-glucuronyltransferase 1)
- B3GAT2 (beta-1,3-glucuronyltransferase 2)
- B3GAT3 (beta-1,3-glucuronyltransferase 3)
- CHPF (chondroitin polymerizing factor)
- CHPF2 (chondroitin polymerizing factor 2)
- CHST11 (carbohydrate sulfotransferase 11)
- CHST12 (carbohydrate sulfotransferase 12)
- CHST13 (carbohydrate sulfotransferase 13)
- CHST15 (carbohydrate sulfotransferase 15)
- CHST3 (carbohydrate sulfotransferase 3)
- CHST7 (carbohydrate sulfotransferase 7)
- CHST9 (carbohydrate sulfotransferase 9)
- CHSY1 (chondroitin sulfate synthase 1)
- CHSY3 (chondroitin sulfate synthase 3)
- CSGALNACT1 (chondroitin sulfate N-acetylgalactosaminyltransferase 1)
- CSGALNACT2 (chondroitin sulfate N-acetylgalactosaminyltransferase 2)
- PXYLP1 (2-phosphoxylose phosphatase 1)
- UGDH (UDP-glucose 6-dehydrogenase)
- XYLT1 (xylosyltransferase 1)
- XYLT2 (xylosyltransferase 2)

Link: http://amigo.geneontology.org/amigo/term/GO_0050650
